Organism: Homo sapiens
Source: ChEA3 tissue library, skin
Content: genes co-expressed with the factor in samples of this tissue

Co-expressed genes (300):
LILRA2, RP11-229P13.2, CYP3A43, DPYSL2, ARID5B, BICC1, IFITM2, LYL1, SVOP, EEF1A1P8, RP11-288E14.2, CTC-543D15.1, FTLP3, AC110926.4, FAM114A1, RP11-566K19.12, RP11-553P9.1, SEC22B, CAPZA1, RPS6P20, RAP2B, ACTG1P11, ACTG1P2, RP11-64K7.1, TTC39C,
C6orf62, ADRA1A, RPS16P9, GAPDHP72, KCNA7, CTTN, MARCKSL1P2, RP11-111F16.2, FTLP2, FNIP1, NR1I3, AC018738.2, LSM12, OTUD6A, SIGLEC11, IAPP, EEF1A1P28, DNAJC3, AC063976.7, ACOXL, RP11-809N15.3, TMEM263, MARCKS, POLN, NDUFV2P1,
SKP1, SLC22A11, RP11-169K16.8, CHP1, ZNF385C, RP11-153I24.5, SAR1A, VAMP5, EEF1A1P14, PIP4K2A, PSME2P2, ZDHHC8BP, KCTD19, SPCS2P4, CFAP97D1, FRRS1L, RP11-648O15.1, EEF1GP1, ANXA2P2, PAFAH1B2, ZNF843, MDS2, TLK1, AC005176.2, RPS27L,
CAMK2D, C1orf167, TMSB4XP4, ATP1A4, ANXA2P3, BSND, TAPBP, NLRP12, BCL2L15, RP11-69L16.5, RP11-804M7.1, MYT1L, DCUN1D4, AQP6, TWSG1, RP11-208P4.1, TBX5, SRSF6, HSP90AA6P, SIGLEC8, MTND4P30, CNBD2, MYLK, DMBT1L1, HECW1,
PSPN, CSTL1, RWDD2B, RP11-100N21.1, SLC36A2, YWHAQP5, RP11-9D8.1, TMPRSS11BNL, AC016712.1, ACTG1P9, TMEM35B, ZNF969P, AXL, RPL3P3, CTD-2547L16.3, PDCD6IPP2, KCNK3, EEF1A1P25, MAB21L1, FAM171B, CCDC27, PHKG1, GP2, CYP17A1, RP11-124D2.7,
RP11-362F19.2, RPSAP53, AC156455.2, RP11-234B24.6, DFFB, NYAP2, GAPDHP38, RP11-665C16.9, CSNK1A1, CLEC4C, HMGB1P39, RPL15P18, RP11-85G20.2, TCF23, GAPDHP74, ZIM3, FLT3LG, NUDT6, SEC31A, ABHD1, SPIB, EEF1A1P36, ADAM3A, NPM1P33, RPL7P47,
UNGP1, HAMP, SRGAP1, MTCO1P25, MRPS36P1, TMEM191C, ZNF835, PDXDC2P, MIER1, GAPDHP70, EEF1A1P2, CTB-167G5.6, SNX5P1, AC111200.2, RP11-428G5.7, ACSL6, ANXA2P1, RP11-439L8.2, IAH1, ONECUT3, PHACTR2, CCDC158, NCMAP, C2orf68, ADGRD2,
RP11-333E13.4, TOR1AIP2, RP11-113D6.10, A1BG, SNTG1, AP006285.1, AP006285.2, SCN11A, EIF4EP2, RP11-267J23.1, PRXL2C, PTGES3L, EEF1A1P9, PTEN, EEF1A1P38, NOS2P3, RP11-644F5.10, GAPDHP65, TBC1D27P, RPL21P7, ARF4, CHURC1-FNTB, ASB18, RP11-586D19.1, CEACAM22P,
TAF1L, IYD, FKBP1C, SLC51A, RPL3P1, PPP1CB, RP11-74M13.4, PDE4C, TAS2R4, CTD-2063L20.1, SLAMF6, STMND1, FCAR, SRARP, XKR5, TLR10, CYP1A2, EEF1A1P22, SLC26A8, MLLT3, RBMS3, FCRL2, GLT8D2, RPL15P2, IFT20,
PGA3, SLC30A2, MTCO3P21, TXLNA, PCDHGA6, AC010886.2, RPL21P129, SCN3B, HSPB3, CCDC198, AC073551.1, HCAR1, MISO1, ACTBP1, F2RL3, WHAMMP3, RP11-745O10.4, CNP, ZNF169, SRP14, SLC25A5P1, DNAJC22, SLC13A5, PRDX3, PRSS40A,
RP11-490K7.1, GPR37L1, RPS3AP49, USHBP1, TTC16, STRN3, EMC4, RP11-483G21.3, RSPH10B2, MORF4L1, SLC28A2, GAPDHP64, MKRN9P, PABPC1P11, MINAR2, SLC25A34, IARS2P1, ANKRD62, IL40, SLC7A9, WASHC2EP, DRC8, GLRA3, TSPYL1, RAP2C,
PLA2G2C, RP5-988G15.1, CTC-487M23.8, RP11-480I12.9, FAM153CP, Z97634.3, GAPDHP60, EEF1A1P29, RP11-270M14.1, LINC03042, GAPDHP21, ACTBP7, MEFV, CIROZ, FFAR4, DOCK5, CTD-2521M24.4, GAPDHP69, ATP6V0D2, MAPK1IP1L, RPL7P6, NUCLEOLINP1, PTCHD1, RP11-310N16.1, RPL3P7

Transcription factor: MEIS1 (Meis homeobox 1)
